Structure: outer ear
Species: Mus musculus
Database: Alliance of Genome Resources curated wild-type expression
Identifier: EMAPA:16991
Parent terms: part of ear
Child terms with annotated genes: auditory hillocks (2); future tympanic membrane (1); external auditory meatus (15); pinna (68); tympanic membrane (3); ear skin (14); outer ear epithelium (7); outer ear cartilage (3)
Aspect: anatomical structure

Genes expressed here (37):
- Acvr1 (activin A receptor, type 1): (TS20, RNA in situ) PMID:7577669
- Aire (autoimmune regulator): (TS23, RNA in situ) PMID:21267068
- Akr1c6 (aldo-keto reductase family 1, member C6): (TS23, RNA in situ) PMID:21267068
- Axin2 (axin 2): (TS20, knock-in reporter) PMID:17123792
- Barx2 (BarH-like homeobox 2): (TS19, RNA in situ) PMID:15800003; (TS21, RNA in situ) PMID:15800003
- Bmp5 (bone morphogenetic protein 5): (TS21, RNA in situ) PMID:7958439
- Bnc2 (basonuclin zinc finger protein 2): (TS27, knock-in reporter) PMID:26923665
- Calcr (calcitonin receptor): (TS23, RT-PCR) PMID:9886862
- Cldn4 (claudin 4): (TS23, RNA in situ) PMID:21267068
- Cyp26b1 (cytochrome P450, family 26, subfamily b, polypeptide 1): (TS22, RNA in situ) PMID:11744378
- Dach1 (dachshund family transcription factor 1): (TS17, RNA in situ) PMID:10502109
- Dct (dopachrome tautomerase): (TS19, RNA in situ) PMID:10364428
- Dio3 (deiodinase, iodothyronine type III): (TS27, RNA in situ) PMID:19095741
- Dlx2 (distal-less homeobox 2): (TS20, RNA in situ) PMID:7893603
- Dlx3 (distal-less homeobox 3): (TS21, RNA in situ) PMID:7893603; (TS20, RNA in situ) PMID:7893603
- Dusp7 (dual specificity phosphatase 7): (TS19, RNA in situ) PMID:18058922
- Emilin3 (elastin microfibril interfacer 3): (TS28, immunohistochemistry) PMID:22334695
- Eya4 (EYA transcriptional coactivator and phosphatase 4): (TS19, RNA in situ) PMID:9887327
- Grem1 (gremlin 1, DAN family BMP antagonist): (TS19, RNA in situ) PMID:10208746
- Gsc (goosecoid homeobox): (TS23, RNA in situ) PMID:14973294
- H3f3a (H3.3 histone A): (TS22, knock-in reporter) PMID:10556297
- Hmx1 (H6 homeobox 1): (TS21, RNA in situ) PMID:18423520
- Mllt3 (myeloid/lymphoid or mixed-lineage leukemia; translocated to, 3): (TS22, knock-in reporter) PMID:12242306
- Mmrn1 (multimerin 1): (TS17, RNA in situ) PMID:14996434
- Msx1 (msh homeobox 1): (TS21, knock-in reporter) PMID:9256350
- Mterf4 (mitochondrial transcription termination factor 4): (TS17, RNA in situ) PMID:22214595
- Nkx3-2 (NK3 homeobox 2): (TS22, RNA in situ) PMID:14973294; (TS23, RNA in situ) PMID:14973294
- Pappa (pregnancy-associated plasma protein A): (TS22, RNA in situ) PMID:14973274; (TS20, RNA in situ) PMID:14973274; 1 more
- Pclaf (PCNA clamp associated factor): (TS19, RNA in situ) PMID:16815099
- Pitx2 (paired-like homeodomain transcription factor 2): (TS22, knock-in reporter) PMID:17166778; (TS20, knock-in reporter) PMID:17166778; 1 more
- Prrx1 (paired related homeobox 1): (TS20, knock-in reporter) PMID:9876178
- Sox11 (SRY (sex determining region Y)-box 11): (TS20, RNA in situ) PMID:9337129; (TS19, RNA in situ) PMID:9337129
- Stra6 (stimulated by retinoic acid gene 6): (TS24, RNA in situ) PMID:9203140; (TS19, RNA in situ) PMID:9203140
- Tbx15 (T-box 15): (TS19, RNA in situ) PMID:9693034
- Tbx2 (T-box 2): (TS19, RNA in situ) PMID:8853987
- Zfp750 (zinc finger protein 750): (TS23, RNA in situ) PMID:21267068
- Zscan26 (zinc finger and SCAN domain containing 26): (TS23, RNA in situ) PMID:21267068

Further genes annotated to more specific terms (85):
Mir27b Mid2 Zfp157 Thsd4 Tgfbr2 Slit2 Mmp17 Tac1 Emilin1 Tead3 Tal1 Lyve1 Pecam1 Rdh10 Esrp1 Fat1 Nefm Il7 Msx2 Bmpr1b Mir205 Edil3 Jade1 Adra2a Itga9
P3h1 Mkks Tlx1 Sncg Ctsk Ephb3 Bcl11a P3h2 Ccn2 Tob1 Edar Kit Dusp6 Spred2 Ednra Esrra Aqp1 Lpar1 Mir10a B3galt2 Efemp2 Fgfr2 Eya1 Tnfrsf19 Six1
Hoxa1 Adcy3 Dusp9 Trarg1 Sostdc1 Arid5b Tie1 Ackr4 Mab21l2 P3h3 Rian Zfp24 Efnb1 Nnat Ube3b Adamts4 Ednrb Epha7 Crim1 S1pr2 Sema3a Gabbr1 Ephb4 Ppard Fgf10
Slit3 Fzd6 Dll4 Pdgfc Mir24-1 Tshz1 Axl Pde1b Hoxa2 Mir200c
